# HOXC9

Organism: Homo sapiens
Source: Harmonizome dataset MotifMap Predicted Transcription Factor Targets
Set type: transcription factor
Association: target gene-transcription factor associations predicted using known transcription factor binding site motifs
Measurement: association by computational motif search

homeobox C9. This gene belongs to the homeobox family of genes. The homeobox genes encode a highly conserved family of transcription factors that play an important role in morphogenesis in all multicellular organisms. Mammals possess four similar homeobox gene clusters, HOXA, HOXB, HOXC and HOXD, which are located on different chromosomes and consist of 9 to 11 genes arranged in tandem. This gene is one of several homeobox HOXC genes located in a cluster on chromosome 12. [provided by RefSeq, Jul 2008] (NCBI Entrez Gene Database, 3225)

Genes (9):
- TMCO5A (transmembrane and coiled-coil domains 5A)
- NPTX2 (neuronal pentraxin 2)
- TRIM2 (tripartite motif containing 2)
- IRF2BPL (interferon regulatory factor 2 binding protein like)
- SGIP1 (SH3GL interacting endocytic adaptor 1)
- SLC12A1 (solute carrier family 12 member 1)
- LIN28B (lin-28 RNA binding posttranscriptional regulator B)
- TPRG1 (tumor protein p63 regulated 1)
- MIR3612 (microRNA 3612)
